# decreased femoral fat pad weight

Organism: Mus musculus
Source: Mouse Genome Informatics, Mammalian Phenotype annotations of single-gene genotypes

less than average weight of the encapsulated adipose tissue associated with the femur

Genes whose perturbation gives this phenotype (1):
- Prcp (prolylcarboxypeptidase (angiotensinase C)): Prcp<Gt(KST302)Byg>/Prcp<Gt(KST302)Byg> PMID:19620781

Identifier: MP:0009291
Synonyms: decreased femoral fat depot weight; reduced femoral fat depot weight; reduced femoral fat pad weight
Parent terms: is a abnormal femoral fat pad morphology
